# fatty-acyl-CoA binding

Organism: Xenopus tropicalis
Source: Gene Ontology annotations
Aspect: molecular function
Evidence codes: IBA biological aspect of ancestor; IEA electronic annotation

Binding to a fatty-acyl-CoA, any derivative of coenzyme A in which the sulfhydryl group is in thiolester linkage with a fatty acyl group.

Genes annotated directly (2):
- acbd3 (acyl-CoA binding domain containing 3): enables, IEA
- eci2 (enoyl-CoA delta isomerase 2): enables, IEA

Genes annotated directly: enables, IEA; IBA (5):
- acbd6 (acyl-CoA binding domain containing 6)
- acbd4 (acyl-CoA binding domain containing 4)
- acbd5 (acyl-CoA binding domain containing 5)
- acbd7 (acyl-CoA binding domain containing 7)
- dbi (diazepam binding inhibitor (GABA receptor modulator, acyl-CoA binding protein))

Genes annotated directly: enables, IBA (5):
acadvl, gcdh, LOC101730739, soat1, soat2

Identifier: GO:0000062
Synonyms: fatty-acyl-coenzyme A binding
Parent terms: is a acyl-CoA binding; is a fatty acid derivative binding
